Organism: Homo sapiens
Source: miEAA, NPInter mature

microRNAs (13):
- hsa-miR-1229-3p
- hsa-miR-1258
- hsa-miR-1296-5p
- hsa-miR-1324
- hsa-miR-186-3p
- hsa-miR-2110
- hsa-miR-3132
- hsa-miR-3155a
- hsa-miR-3162-5p
- hsa-miR-331-3p
- hsa-miR-4264
- hsa-miR-661
- hsa-miR-769-3p

microRNA set: RNF40
